Organism: Homo sapiens
Source: miEAA, NPInter mature

microRNAs (4):
hsa-miR-320b, hsa-miR-320c, hsa-miR-320d, hsa-miR-4429

microRNA set: NONHSAG031960
